Organism: Candida albicans SC5314
Source: Gene Ontology annotations
Aspect: cellular component
Evidence codes: IEA electronic annotation

Genes annotated directly: located in, IEA (4):
SPC97, SPC98, TUB4, CAALFM_CR04020CA

GO term: half bridge of mitotic spindle pole body
Structure adjacent to the plaques of the mitotic spindle pole body.
Identifier: GO:0061496
Parent terms: is a half bridge of spindle pole body; part of mitotic spindle pole body
